Organism: Caenorhabditis elegans
Source: Gene Ontology annotations
Aspect: biological process
Evidence codes: IBA biological aspect of ancestor

Genes annotated directly (1):
- F09E5.3 (Putative deoxyribose-phosphate aldolase): involved in, IBA

Further genes annotated to more specific terms (3):
cdd-1, cdd-2, pnp-1

GO term: 2'-deoxyribonucleoside catabolic process
The chemical reactions and pathways resulting in the breakdown of any one of a family of organic molecules consisting of a purine or pyrimidine base covalently bonded to a sugar deoxyribose (a deoxyribonucleoside).
Identifier: GO:0046121
Synonyms: deoxyribonucleoside breakdown; deoxyribonucleoside catabolic process; deoxyribonucleoside catabolism; deoxyribonucleoside degradation
Parent terms: is a 2'-deoxyribonucleoside metabolic process; is a nucleoside catabolic process
Child terms with annotated genes: deoxyinosine catabolic process (1); deoxyguanosine catabolic process (1); pyrimidine deoxyribonucleoside catabolic process (2)
